Gene set: CDK19 human kinase ARCHS4 coexpression
Species: Homo sapiens
Database: Enrichr library ARCHS4 Kinases Coexp
Set type: genes whose expression correlates most with the named gene across public RNA-seq samples
Resource: http://amp.pharm.mssm.edu/archs4

Genes (299):
CHRNA2, RASD2, CWH43, DENND4C, DUSP21, PHF12, OR11K1P, CCDC54, MATCAP2, PRAC1, MEX3C, LELP1, PRM1, C10orf120, AR, FOLH1, HSFY1P1, OR11H7, DNAJC19P6, TUT7, KDM3B, ZSCAN30, ARFGEF3, CTC-441N14.4, SPATA12,
WDR31, FRYL, IQCF4P, ARHGAP26, KMT2C, HMGB4, NCOA2, NPIPB1P, AACS, FAM209A, C21orf140, OR7E101P, NFIX, RP11-244K5.6, PPM1A, PPP1R2C, GRK3, RAB44, DOP1B, TCF4, CYLC1, WDR7, NBEAP1, DACT3, ZBTB11,
ARGFXP1, EP300, TMOD2, SORT1, SLC24A4, SLC9C2, SSH2, CREBRF, RAB5B, GGA1, CEP128, SPTBN2, CHD3, CALR3, TMEM31, RP11-360D2.1, RP11-810K23.10, RP11-57K17.1, SPANXN2, ARHGAP6, EIF4E3, CACNA1B, FAM153B, CELF2, CEP295NL,
SPATA32, MBNL1, SNAP91, WDFY3, CH17-262O2.1, SPANXN4, TRMT1L, RPL17P40, SECISBP2L, PHF2, CCNI, RASSF2, ARID4B, ZMYND11, UBN2, ST6GAL2, ARHGEF7, KCNMB4, GOLGA6A, KRT18P37, TSPAN16, KCNQ3, RP11-727F15.14, PGPEP1, GARIN3,
GOLGA6D, MARF1, PCNX1, ARHGAP35, KLK2, ZNF609, SORBS2, FAM186A, CDC5L, HIPK2, SAMD4B, MED13L, MTURN, SPON2, NETO1, SLC22A23, RALGAPA1, CUX1, NPIPB6, UBE2R2, FAM168A, FOXG1, IQCE, NUMBL, ATXN3L,
NUMA1, CCNG2, GSK3B, DTX2P1, TLE4, USP54, RFPL3S, LRRFIP2, PLXNB3, RASSF3, ZBTB10, LDLRAD4, RP11-266L9.3, AKNAD1, CTC1, NOP56P2, ACP3, NCOA6, RBBP6, AMD1, TMCO2, CAPZA3, MSL1, CDKN1B, ACACA,
ZBTB5, MFAP3L, POLK, ARHGAP21, SLC4A8, GIGYF2, HECTD4, RNF169, RAPGEF2, BPIFA3, SPATA13, CCDC88A, UNC5D, TNP1, NEDD4L, ABHD2, ANTXRL, MAML3, ATG2B, GOLGA8T, MARK2, GTSF1L, LRRC37A4P, STEAP2, CTAGE1,
LRP8, CRISP2, LRRC37A17P, WNK1, KCNH7, CTCF, EQTN, CCNY, RP4-816N1.8, ZNF385B, SLC12A6, FOXA1, TMCO5B, SEL1L3, PPP1R3E, POLR1HASP, AFF3, ZNF337, AMER2, KLK3, SCAND3, DIP2A, TTLL7, SPANXN1, OR7E156P,
RRH, SPANXN5, CCDC91, EPHA3, RCOR1, ATP9A, POLR3A, MORC1, STIM2, RPL12P28, TIAM2, NKX3-1, UNC13C, RNF148, DRICH1, SH3BGRL2, PURB, CHPT1, DMXL1, TRGV9, RP11-173A8.2, GAB2, LOXHD1, ERV3-1, CCDC196,
KAT6A, CTNND2, CTD-2587H24.1, ARHGAP32, PPFIA2, TAB3, ZNF704, PRUNE2, MEN1, SUMO1P1, SPATA31F2P, PCDHGA1, FOXO3, FAM209B, TARBP1, FAM13B, RP11-726G1.1, CACYBPP1, DCHS2, CABS1, RAB3GAP2, MEGF9, RPSAP36, MS4A6E, TENM4,
EVX1, SAMD13, PRKACB, MTCL2, GARIN6, RP11-59H7.1, BRAF, ZNF608, POU3F2, PRDM2, SPZ1, OGFRL1, BMPR2, ZNF638, COA5, GOLGA6L9, DNAJB7, TPPP2, S1PR3, ATP2C1, OR2H1, FAM153A, CXorf51B, HIPK1, TRPM8,
ERMN, RNF144A, LUC7L2, HES7, DENND5B, SETD5, SHPRH, ATXN7, SIM2, ZNF774, AKT3, DDX17, ERICH2, HOXB13, NCAM2, RP11-124L9.2, RP11-294C11.11, UBE2J1, NR2C2, C20orf173, MTMR10, SETX, DHODH, RERE
